GO term: calcium-mediated signaling
Species: Sus scrofa
Database: Gene Ontology annotations
Description: Any intracellular signal transduction in which the signal is passed on within the cell via calcium ions.
Identifier: GO:0019722
Synonyms: calcium ion signaling; calcium signaling; calcium signalling; calcium-mediated signalling
Parent terms: is a intracellular signaling cassette
Child terms with annotated genes: regulation of cardiac muscle contraction by calcium ion signaling (10); regulation of skeletal muscle contraction by calcium ion signaling (2); CAMKK-AMPK signaling cascade (3); calcineurin-mediated signaling (10)
Aspect: biological process
Evidence codes: IBA biological aspect of ancestor; IEA electronic annotation; ISS sequence or structural similarity

Genes annotated directly (7):
- CCL3L1 (chemokine (C-C motif) ligand 3-like 1): involved in, ISS
- CCR6 (C-C motif chemokine receptor 6): involved in, IBA; IEA
- DEFB4A (defensin, beta 1): involved in, ISS
- EDNRB (endothelin receptor type B): involved in, ISS; IEA
- P2RY11 (purinergic receptor P2Y11): involved in, IBA; IEA
- RCAN3 (RCAN family member 3): involved in, IEA; IBA
- TPCN2 (two pore segment channel 2): involved in, IBA; IEA

Genes annotated directly: involved in, IBA (23):
- CCRL2 (C-C motif chemokine receptor like 2)
- CXCR3 (C-X-C motif chemokine receptor 3)
- PPP1R9B (protein phosphatase 1 regulatory subunit 9B)
- SAMD14 (sterile alpha motif domain containing 14)
- CCR8 (C-C motif chemokine receptor 8)
- NCALD (neurocalcin delta)
- KSR2 (kinase suppressor of ras 2)
- CCR4 (C-C motif chemokine receptor 4)
- CXCR5 (C-X-C motif chemokine receptor 5)
- ACKR3 (atypical chemokine receptor 3)
- CCR9 (C-C motif chemokine receptor 9)
- CX3CR1 (C-X3-C motif chemokine receptor 1)
- CCR2 (C-C motif chemokine receptor 2)
- A0A5G2QVF6
- ACKR2 (atypical chemokine receptor 2)
- CXCR4 (C-X-C motif chemokine receptor 4)
- BDKRB2 (bradykinin receptor B2)
- CCR1 (C-C motif chemokine receptor 1)
- GPR25 (G protein-coupled receptor 25)
- CXCR6 (C-X-C motif chemokine receptor 6)
- LOC100515345 (C-X-C chemokine receptor type 2)
- LOC100124654 (C-X-C chemokine receptor type 2)
- CCR5 (C-C motif chemokine receptor 5)

Genes annotated directly: involved in, IEA (36):
PLCG1, RYR1, TRPM8, RYR3, LAT2, EDN1, PLCG2, GRIK3, GRIK2, ITPR1, MCOLN2, GRIN2A, RYR2, HTR2B, TPCN1, GRIN2B, FKBP1B, GRIN1, TNFSF11, RCAN1, ITPR3, GRIN2D, ITPR2, MCOLN3, PTGDR2,
LRRK2, P2RX4, TRPM2, TRPA1, BNIP1, RCAN2, AGTR1, SPHK1, TRPM4, MCOLN1, MCU

Further genes annotated to more specific terms (23):
AKAP5, ANK2, ATP1B1, ATP2A2, CAMKK1, CAMKK2, CASQ1, CASQ2, CLIC2, DMPK, FKBP1A, NFAM1, NFAT5, NFATC1, NFATC2, NFATC3, NFATC4, PPP3CA, PPP3CB, PPP3CC, PRKAA1, SLC9A1, TNNI3
